# POLR2E (RNA polymerase II, I and III subunit E)

Organism: Homo sapiens
Source: RegNetwork

Targets (13):
POLR2G, POLR2A, TAF15, POLR2H, GTF2F2, POLR2C, CHGB, POLR2K, POLR2F, POLR2D, URI1, POLR2E, POLR2L
